regulation of flagellated sperm motility
Homo sapiens, Harmonizome dataset GO Biological Process Annotations 2023

Any process that modulates the frequency, rate or extent of sperm motility. (Gene Ontology, GO_1901317)

Link: http://amigo.geneontology.org/amigo/term/GO_1901317
Set type: biological process
Association: gene-biological process associations from curated gene annotations
Measurement: association by literature curation

Genes (14):
CFAP206, CFAP69, CLXN, EPPIN, KIF9, PGAM4, RNASE10, SEMG1, TAC4, TACR1, TACR2, TACR3, TEX101, TPPP2
